GO term: gastrulation involving germ band extension
Species: Drosophila melanogaster
Database: Gene Ontology annotations
Description: A complex and coordinated series of cellular movements, including germ band extension, that occurs at the end of cleavage during embryonic development. An example of this process is found in Drosophila melanogaster.
Identifier: GO:0010004
Parent terms: is a gastrulation with mouth forming first
Child terms with annotated genes: ventral furrow formation (19); posterior midgut invagination (4); anterior midgut invagination (1); cephalic furrow formation (2); germ-band extension (10); amnioserosa formation (8)
Aspect: biological process
Evidence codes: IMP mutant phenotype; TAS traceable author statement

Genes annotated directly (11):
- btsz (bitesize): involved in, IMP PMID:16421189
- cad (caudal): involved in, IMP PMID:9609826
- cta (concertina): involved in, IMP PMID:1899050
- fliI (flightless I): involved in, IMP PMID:2499511
- Pld (Phospholipase D): involved in, IMP PMID:17156430
- Rho1 (Rho1): involved in, IMP PMID:9428514
- ric8a (ric8a): involved in, IMP PMID:16228011
- shg (shotgun): involved in, IMP PMID:15183719
- sna (snail): involved in, IMP PMID:15110709; TAS PMID:15380237
- twi (twist): involved in, TAS PMID:15380237
- wol (wollknaeuel): involved in, IMP PMID:18403407

Further genes annotated to more specific terms (32):
hkb, arm, eve, fog, wntD, Z600, trbl, mys, T48, Traf4, tld, zen, srw, Abl, 5-HT2A, Hn, RhoGEF2, dpp, tsg, Ptp61F, btd, Irp-1A, Prosalpha6, sog, ea,
run, baz, tkv, Drp1, gd, scw, RhoGAP68F
